Organism: Homo sapiens
Source: Harmonizome dataset CTD Gene-Chemical Interactions
Set type: chemical
Association: gene-chemical associations by manual literature curation
Measurement: association by literature curation

Genes (11):
- SLC22A7 (solute carrier family 22 member 7)
- CASP3 (caspase 3)
- PARP1 (poly(ADP-ribose) polymerase 1)
- PGD (phosphogluconate dehydrogenase)
- CYP3A4 (cytochrome P450 family 3 subfamily A member 4)
- MMP13 (matrix metallopeptidase 13)
- JUN (Jun proto-oncogene, AP-1 transcription factor subunit)
- CDKN1A (cyclin dependent kinase inhibitor 1A)
- CAT (catalase)
- CDKN2A (cyclin dependent kinase inhibitor 2A)
- MT-CO1 (mitochondrially encoded cytochrome c oxidase I)

Gene set: Chloramphenicol
An organochlorine compound that is dichloro-substituted acetamide containing a nitrobenzene ring, an amide bond and two alcohol functions. (Chemical Entities of Biological Interest Ontology, CHEBI_17698)
Link: http://ctdbase.org/detail.go?type=chem&acc=D002701
